Organism: Homo sapiens
Source: Harmonizome dataset HPO Gene-Disease Associations
Set type: phenotype
Association: gene-phenotype associations by mapping disease genes to disease phenotypes
Measurement: association by data aggregation

Genes (21):
- AMER1 (APC membrane recruitment protein 1)
- BAG3 (BAG cochaperone 3)
- CRLF1 (cytokine receptor like factor 1)
- GMPPA (GDP-mannose pyrophosphorylase A)
- KANSL1 (KAT8 regulatory NSL complex subunit 1)
- LIFR (LIF receptor subunit alpha)
- MED12 (mediator complex subunit 12)
- MEGF10 (multiple EGF like domains 10)
- MGME1 (mitochondrial genome maintenance exonuclease 1)
- MGP (matrix Gla protein)
- MYH3 (myosin heavy chain 3)
- MYOT (myotilin)
- NDN (necdin, MAGE family member)
- PQBP1 (polyglutamine binding protein 1)
- SELENON (selenoprotein N)
- SHOC2 (SHOC2 leucine rich repeat scaffold protein)
- SMS (spermine synthase)
- SNRPN (small nuclear ribonucleoprotein polypeptide N)
- TBX1 (T-box transcription factor 1)
- TFAP2A (transcription factor AP-2 alpha)
- UPF3B (UPF3B regulator of nonsense mediated mRNA decay)

Gene set: nasal speech
A type of speech characterized by the presence of an abnormally increased nasal airflow during speech, associated with incomplete or weak closure of the velum. (Human Phenotype Ontology, HP_0001611)
Link: http://compbio.charite.de/hpoweb/showterm?id=HP:0001611
